Thyroid Diseases
Homo sapiens, Harmonizome dataset CTD Gene-Disease Associations

Link: http://ctdbase.org/detail.go?type=disease&acc=MESH:D013959
Set type: disease
Association: gene-disease associations by manual literature curation
Measurement: association by literature curation

Genes (962):
DIO2, DIO1, KLF9, CNST, GULP1, TBX3, ID2, ID3, CCL2, ZNF676, ITGB5, TGOLN2, SLC5A5, TSHB, TPO, THRA, TG, THRB, CYP17A1, CAT, PSMA2, ADH4, ABCC3, TTR, PDIA3,
HSD17B4, AR, UGT2B17, DUSP1, STAR, CASP3, TKT, CLCN3, CASP9, PCNA, ECH1, CCND1, SOD2, UBE2I, PSMB1, ESR1, CA3, GADD45A, TACC3, NR3C1, ALB, GPD2, GSR, UCP2, PPARG,
PTGS2, ECI1, CCNA2, TNF, NR1I3, CYP3A4, TXNRD1, PSMD4, ATF3, HSPD1, SLC13A2, AHR, SOD1, PCTP, JUN, PFKFB3, CCT3, SGMS1, GAPDH, NR1D1, DNMT1, ANGPTL4, GSTO1, CCNB2, ACOX1,
PSMD1, GAP43, HSD17B1, PEX11A, IL4, CYP2B6, ACHE, EHHADH, FASN, CDKN1A, BAX, ABCC2, PPARGC1B, SH3BGRL, CITED2, MCM2, ACADL, GSS, SLC6A6, CBR1, SERPINF2, SERPINA7, CYP1A1, ALDH3A2, AK4,
PSMD11, ALAS1, NR4A2, MYC, PSMB5, ACOT2, ESR2, PLPP2, NFIB, TPM1, PSMD8, ACOT4, SQLE, DECR1, TJP1, VNN1, MYH6, PCP4L1, IGFBP3, UGT1A1, NR1I2, PPP3CA, MGST3, ABCB1, HSPA9,
PRKCA, GPX1, LCAT, GSTT1, HDC, HSPA8, LIPC, WEE1, KIF2C, CYP11A1, SULT1A1, TP53, IL1B, BMF, HNRNPA1, HPRT1, ASNS, BIRC5, ASL, ALDOC, HAL, RRM2, CYP1A2, SRXN1, NQO1,
EZR, ACOT1, GSTT2, PTMS, CYP3A5, OTC, PSMC3, HADH, ODC1, CAMK2A, HSP90B1, ALPL, SCNN1A, CYP51A1, PC, TMEFF1, NUPR1, MCM5, PLD1, ENO1, MGLL, GBE1, PHKA2, DHCR24, KIF20A,
DDC, CDKN3, IGFBP1, SLC22A5, PDK2, ATP6V1A, GSTM3, VCP, ACOX2, TXNL1, IGFBP2, CPT1A, GSTA5, FGB, CKB, RPS18, ELOVL6, BHLHE40, APOA4, CSNK1A1, ALDOA, PSMA1, NPR3, DNAJB9, ARG2,
CYP7A1, HSP90AA1, EPHX1, EGR1, SLC16A3, FGA, PRDX6, FDPS, ELOVL5, FBXO5, BCL2, DHRS4, PTPRF, FABP2, PGK1, MTTP, PSMB9, PSMB4, FMO1, EBP, SLC27A3, SLC16A1, AQP3, FKBP5, HMGCS2,
TRIP13, ACTC1, FDFT1, NR1H4, SLC2A2, DNAJC2, TENM3, HMOX1, ERP29, MYBL2, SLC3A2, PRDX2, DDIT3, GADD45G, PHLDA2, YWHAE, CYP19A1, CEBPD, ACAT1, HMGN1, AGL, CALR, MMP2, GSTM4, ARG1,
LDHA, ACSM3, SPP1, GLUL, CCNA1, CA2, SLC27A2, STMN1, S100A8, FAAH, ZWINT, TOP2A, PON1, ASPM, CDC20, TOMM40L, EPHX2, SLC25A30, SERINC2, KIF11, YBX3, PAX8, KRT23, APOB, IL6,
SOX4, PROC, SLC7A11, CPT2, GPAM, MAG, PDIA4, CTSC, PHIP, CCN1, H1-10, APOC2, LMNB1, ASS1, TXNIP, KRT8, UHRF1, SPATA2L, ALDH1A1, HSPA5, TIMM10B, ACBD3, CCNB1, PDIA6, EIF4E,
ENPP3, ELOVL3, GGH, INSIG1, SLC22A7, CYP8B1, DPY19L1, C8B, RCAN2, GLS2, ATP2A1, BAAT, ME1, BHMT, AKR1A1, USP14, POR, GSTM1, SESN2, INHBE, SNCA, PCK1, HP, NCOA2, PSMC6,
HIVEP1, CRK, GYS2, SDS, XBP1, APP, GSTP1, CYP2C8, GCLC, GNA13, LRG1, SERPINE1, DPP4, BTG2, HMGCS1, CRIP1, CRIP2, PIK3CA, ACTB, GSTA2, GPT, IYD, CDKN2B, BASP1, SLFN5,
IFITM3, ACSL6, C3, ABCG5, CYP7B1, SCARB1, PIK3R3, LIPG, SERPINA1, SORBS1, DDIT4, ATP1A1, GCK, CYP2E1, ADAM11, RDH12, SQSTM1, ASPA, GDA, COL12A1, MTSS1, GPAT3, HSD3B2, COL1A2, IFNG,
F8, BTG1, SLC1A2, ISYNA1, ENPP1, PSMB2, RBKS, ABCC4, MSMO1, CFI, SLC10A1, PRMT1, UBE2C, GINS2, OLFML3, GSTA4, MAPK3, AGT, PLSCR1, NLN, ACADM, AURKA, NR4A1, CDK1, EEF2,
GOT1, GPX4, APOC1, USP2, TTC23, KDR, ACSL5, AKR1D1, C4BPB, NDUFC2, RNF146, IDI1, GRB2, F2R, COMT, EGFR, NINJ1, PSMB3, TFF3, TK1, NEDD8, MT4, CSRP1, CTH, GSTM2,
PEBP1, MX1, HHEX, ABCB4, GSTA3, PSMD2, GDE1, MAD1L1, CDT1, NDC80, RSAD2, UBE2T, CXCL8, IL1R1, PDK4, PSMC5, ACADVL, LOX, MKI67, REST, PCDH18, GABRE, SNAP29, UGT2A3, NELFE,
HTATIP2, CCN2, NHERF1, SLC25A20, ZFP36L1, ITPK1, JUNB, LGALS3, ISOC1, MPP7, S1PR1, GSTK1, CYP1B1, CORO1C, UPP2, ACAA1, C8A, PEX19, RNASE4, RTN4, HSPH1, ATP2A2, TNFSF11, GJA1, MCM10,
PGAM1, ABCG8, ATP1B3, PCSK2, AGTPBP1, ONECUT1, DNASE1, CHTF18, LDHC, PPIA, FABP7, CENPA, NR1D2, TIMP3, PYGL, PPP1R3C, ECT2, APAF1, GPX2, KCNAB1, PSMD14, SLC16A2, GPRC5C, CIRBP, CDO1,
ALCAM, ETS2, KRT18, FOXD1, TYK2, FOXA3, MPDZ, EEPD1, HELLS, FABP1, MCM7, ACTA1, RACGAP1, PDIA5, PRDX1, PROS1, SPTBN1, MDM2, ACSL1, PIR, KIF23, ZFAND2A, RAB5A, TBK1, SERPINA10,
SDHC, CTSK, ACAT2, LPL, F10, PBK, GNAT1, DEPDC1B, LGR5, ELOVL1, PELO, MGST1, CFL1, NCOR1, IFIT1, UBC, NEDD9, TCF4, PPP1R15A, SULT2B1, PTGDS, EPCAM, STAG2, NME7, ANK1,
LPP, ABCC6, FBXO32, CYP4F12, NRGN, CPN1, RAI14, SULT1E1, CD83, BTF3, RXRG, SGK1, CRYAB, HSD17B2, CD9, INA, GALM, BRD2, PNN, HEBP2, PASK, MYCBP2, CYP4V2, IL2, SLC25A21,
SNRPB2, GSTM5, ACAA2, SPAG16, CCND2, GAS6, PLG, DUSP5, FOSL2, RAB30, DNASE1L3, PSMA7, HNRNPAB, CUX1, CADPS2, SORBS2, ACP3, GCKR, HMGCR, GCLM, LEPR, SP1, ACO1, IMPA1, PPP1R3B,
DNAJA4, TMED2, HLF, CABLES1, RNPEP, KATNA1, UGT1A6, PKLR, IDH1, AGTR1, DLX2, IGF1, DNMT3A, SSR3, GAA, GNA12, FTCD, SLC38A4, PZP, MCM4, UCHL1, LIMA1, PRKAA1, NOP56, UBE2D3,
PFKFB1, PLAA, PKP2, LSR, TRIM16, PDGFC, FOS, TTBK2, UGT2B10, PFDN2, ATP5F1D, GFRA2, EIF2S2, PNPLA3, GRINA, EFNB1, ACY1, PRKD3, GULOP, ATP5F1E, RET, ATP5F1B, DNAJA1, BUB1B, FABP5,
PIM1, BDNF, RGCC, BBOX1, RPN2, PPAT, PSMC1, FANCA, TPI1, SRD5A1, PHB1, VLDLR, DDR1, CAMKK2, APOA5, CREB1, CYP4F8, HSD17B11, DLC1, SLCO1C1, ACAD10, ZBED3, TGFB1, CD86, THRSP,
ACLY, UNC5B, CYP11B2, ABHD4, CYP24A1, FADS2, GPRC5A, RPS3A, ZEB2, ST3GAL1, F2, FASTKD5, ENPP2, NTRK2, LNX2, POU2F1, GCNT2, CMBL, NFIC, NDUFS1, GPT2, SLC25A5, ACADS, MASP1, AKR7A3,
NAT8, HMGB2, CEBPA, HBB, TSC22D3, CHPT1, HAO2, CDA, HSPA4, GSK3B, TMOD2, CTNNB1, POMP, CPA5, UGT2B7, ZDHHC21, ERO1A, AKR1C4, SERPINA11, ALDH5A1, SASS6, SUCLG1, GINS1, BCL10, AGR2,
FBN2, CAD, AGXT, DBN1, IFRD1, LSS, ITPR1, DHCR7, PSMB10, GRB14, SRGN, CS, NT5DC2, GLDC, RRAS2, ANKRD12, LMNA, MCM6, CRLF3, PSMA5, RGS3, SHMT1, SLC40A1, SLC23A2, RAD23B,
ZDHHC23, SPAG1, MFSD11, DIO3, PYGM, LRP2, TP53INP1, CDKN1C, CASP7, PHLDA1, VEGFA, INHBA, TSC22D1, GFRA1, DERL1, PSME1, ATG4B, SLC39A4, SMYD1, ASPN, DERL3, RNF152, FSHB, SLC2A3, RESP18,
SCN7A, APOF, CRP, SMG1, MAP2K1, SOX2, BCAR1, SULT1B1, PNRC1, NFKB1, CSRP3, MAFK, SLC4A4, CROT, PGD, CDKN2A, JUP, HSD3B1, H3-3B, SMC2, CDKN1B, PEX1, HDAC10, SCTR, HKDC1,
BMP2, MRPL50, S100A16, NADK2, IGFALS, FKBP11, NAT2, PA2G4, SULT2A1, CCN5, CD36, CRHR1, BTG3, CD59, LGALS3BP, H2AX, YWHAG, PTEN, TCF25, PI4KB, AGPAT5, MPHOSPH9, EPC2, ATP10A, SERPINA4,
APOE, SPARC, G6PC1, HSD17B3, LUM, GNB1, FKBP1A, SPAG5, SRM, FAT1, PAICS, TMEM97, FBLN1, PCSK9, CES2, CLU, ING2, PPP2R2C, MOG, HES2, CALB1, CLEC4F, PSMB8, VCAM1, GNPTAB,
GRIA2, TMEM123, TMED7, TMEM106C, PSMA4, IL10, SULF2, NRAS, APCS, MOS, CEBPB, SREBF1, MALAT1, HSD11B1, NCAPG, AVPR1B, ABCD3, PLTP, CYP26B1, TRAFD1, CIDEA, FSTL3, DNAJC21, COL27A1, ADAM15,
TTC14, MAFF, PRUNE1, GPER1, ALDH1B1, CKS1B, SLC39A8, TMSB10, VWA5B1, FBXO17, CDC25C, PRKCE, GPAT2, PPARGC1A, TEK, TICAM1, ZP3, HTRA1, PKM, PLK3, SPDEF, BLOC1S6, CELA2A, BEX4, SOCS6,
TNFRSF11B, CGA, CD47, APOA2, KRT17, NFAT5, NAP1L1, HSD11B2, MAPK1, BMP6, GRIA3, RELN, GMNN, NCAM1, SLC1A4, BCL3, MXD1, RFC3, NR2F2, MGST2, DLGAP5, ORC6, AKT1, CBX6, L3MBTL3,
ABCG2, SUMF1, ARNT, KAT14, SH3GL3, STEAP2, C2CD2, CRAT, SLPI, OSGIN1, PNPLA2, GLUD1, ANXA5, TNFSF10, CDH1, HSPA1A, SCD, SELENOK, DUSP6, ACACA, HSPB1, UCHL3, PEX12, MXRA7, MTDH,
SHB, CMTM7, MIR133B, DEXI, CYP2U1, NFX1, GADD45B, ENO3, RRAD, COX4I1, TUBB6, KEAP1
